# peptidase activity

Organism: Drosophila melanogaster
Source: Gene Ontology annotations
Aspect: molecular function
Evidence codes: IBA biological aspect of ancestor; IDA direct assay; IEA electronic annotation; IKR key residues; IMP mutant phenotype; ISS sequence or structural similarity; NAS non-traceable author statement

Catalysis of the hydrolysis of a peptide bond. A peptide bond is a covalent bond formed when the carbon atom from the carboxyl group of one amino acid shares electrons with the nitrogen atom from the amino group of a second amino acid.

Genes annotated directly (7):
- amon (amontillado): enables, IDA PMID:10749852
- CtsB (Cathepsin B): enables, IDA PMID:25173815
- CtsL1 (Cathepsin L1): enables, IDA PMID:25173815
- HtrA2 (HTRA2-related serine protease): enables, IDA PMID:18259196; IDA PMID:19282869; IEA
- Invadolysin (invadolysin): enables, IDA PMID:15557119; IBA
- psh (persephone): enables, IMP PMID:12098703
- twr (twisted bristles roughened eye): enables, IEA; ISS; IBA

Genes annotated directly: enables, IBA (5):
grsm, Dip-C, CG32147, Cndp2, Dip-B

Genes annotated directly: enables, IEA (200):
CG6865, CG3700, CG3650, CG3795, CG5355, ste24c, CG31269, CG43742, CG30082, CG10472, CG4613, CG33226, CG11912, Phae2, CG12951, Ser7, Jon44E, CG31265, Phae1, CG11841, CG10041, Try29F, CG11313, CG18180, CG12256,
Ser8, CG14780, snk, CG31198, CG33160, CG43336, CG11911, CG30287, CG33458, Jon65Aiv, CG1773, CG6462, CG4053, CG14892, CG11037, Jon65Aii, Jon65Aiii, CG7142, CG32808, CG4914, Sp212, CG2528, Jon66Ci, CG30283, CG30083,
SP1029, ste24b, CG33462, CG5255, Np, CG11529, CG4927, CG10477, CG18754, CG30091, Spase25, CG16998, CSN5, CG9733, CG30187, CG8952, CG11668, CG30087, CG32277, CG32523, CG17404, CG18179, CG33459, eIF3f2, CG11192,
spirit, CG34290, CG18735, CG14760, CG9737, CG32260, CG31681, CG8299, CG8774, eIF3f1, CG11664, CG11670, l(2)k05911, CG11843, CG6041, CG30375, Jon74E, Jon99Fii, CG32473, CG8870, CG32755, CG17571, CG32271, CG30098, CG17234,
CG16749, PIG-K, CG17477, CG2224, CG3355, CG30288, CG30088, Jon99Ciii, tpr, CG4751, CG34458, CG30289, Rpn11, Jon65Ai, CG1440, Jon25Bii, Send2, CG8329, CG1304, CG12231, CG7222, CG8170, CG11836, CG10764, CG31445,
CG32270, CG31219, CG17239, superdeath, CG31205, ste24a, CG9372, CG17475, CG7542, CG8172, CG32376, Jon25Biii, CG31343, Erasp, CG9631, CG18636, CG8773, CG43335, CG7432, CG32374, CG31220, CG3916, Send1, CG5909, CG1299,
CG10663, CG30002, CG30414, Corin, lambdaTry, CG10405, CG7829, CG43110, CG11842, CG6592, teq, Jon25Bi, CG30371, CG31233, CG9649, Ser6, CG34409, Jon99Fi, CG33159, CG32269, CG31954, betaTry, CG13744, CG6048, CalpA,
eIF3h, CG9676, CG14227, CG10232, modSP, ea, CG12133, CG4815, CG9294, Ser12, CG16710, sol, CG11951, CG33461, Sb, CG13430, CG10469, yip7, CG10587, CG30025, Jon66Cii, CG5246, CG30286, CG14642, CalpB

Shown not to apply (162):
- Ace: enables, IKR
- alpha-Est1: enables, IKR
- alpha-Est3: enables, IKR
- alpha-Est5: enables, IKR
- alpha-Est8: enables, IKR
- alpha-Est9: enables, IKR
- Ance-2: enables, IKR; IKR PMID:10913309
- Ance-3
- Ance-4: enables, IKR; IKR PMID:10913309
- Ance-5: enables, IKR; IKR PMID:10913309
- aqrs: enables, IKR
- CalpC: enables, IKR
- CG10576 (uncharacterized protein): enables, IKR
- CG11771: enables, IKR
- CG12869: enables, IKR
- CG13318
- CG13423
- CG13527: enables, IKR
- CG14088: enables, IKR
- CG14717: enables, IKR
- CG14990: enables, IKR
- CG1503: enables, IKR
- CG15046: enables, IKR
- CG15873: enables, IKR
- CG1632: enables, IKR
- CG17572
- CG18223: enables, IKR
- CG18477: enables, IKR
- CG18478: enables, IKR
- CG18557: enables, IKR
- CG18563: enables, IKR
- CG2059: enables, IKR
- CG2082: enables, IKR
- CG2111: enables, IKR
- CG30323: enables, IKR
- CG3117: enables, IKR
- CG31199: enables, IKR
- CG31200
- CG31780: enables, IKR
- CG31827: enables, IKR
- CG32454
- CG32833: enables, IKR
- CG32834: enables, IKR
- CG33225
- CG33460
- CG33465: enables, IKR
- CG34129: enables, IKR
- CG34130: enables, IKR
- CG34171: enables, IKR
- CG34436: enables, IKR
- CG34437: enables, IKR
- CG40470: enables, IKR
- CG42264: enables, IKR
- CG4259: enables, IKR
- CG42694: enables, IKR
- CG4271: enables, IKR
- CG43124: enables, IKR
- CG43125: enables, IKR
- CG4382: enables, IKR
- CG4467
- CG45002 (uncharacterized protein): enables, IKR; IKR PMID:17119608
- CG4793: enables, IKR
- CG4998 (uncharacterized protein): enables, IKR
- CG5282: enables, IKR
- CG5390: enables, IKR
- CG5397: enables, IKR
- CG6067 (uncharacterized protein): enables, IKR
- CG6071: enables, IKR
- CG6225: enables, IKR
- CG6337
- CG6421: enables, IKR
- CG6426: enables, IKR
- CG6429: enables, IKR
- CG7573
- CG8586: enables, IKR
- CG8728
- CG8738: enables, IKR
- CG8945 (uncharacterized protein): enables, IKR
- CG9377: enables, IKR
- CG9672: enables, IKR
- CG9673: enables, IKR
- CG9806: enables, IKR
- CG9897: enables, IKR
- CG9997: enables, IKR
- CSN6: enables, IKR; IKR PMID:22575649; ISS
- dre4: enables, IKR
- ec
- Est-6: enables, IKR
- frma
- Gli: enables, IKR
- Glt: enables, IKR
- goe: enables, IKR; IKR PMID:25420147; IKR PMID:34189422
- Hil: enables, IKR
- intr: enables, IKR
- Jhedup: enables, IKR
- Jheh1: enables, IKR
- Jheh2: enables, IKR
- Jheh3: enables, IKR
- loopin-1: enables, IKR PMID:21466698
- mas: enables, IKR
- mmd: enables, IKR
- Nepl10: enables, IKR PMID:34189422
- Nepl11: enables, IKR; IKR PMID:34189422
- Nepl12: enables, IKR PMID:34189422
- Nepl13: enables, IKR; IKR PMID:34189422
- Nepl14: enables, IKR; IKR PMID:34189422
- Nepl15
- Nepl16
- Nepl17: enables, IKR PMID:34189422
- Nepl18 (Neprilysin-like 18)
- Nepl19
- Nepl20: enables, IKR PMID:34189422
- Nepl21
- Nepl3: enables, IKR; IKR PMID:34189422
- Nepl4
- Nepl5 (Neprilysin-like 5)
- Nepl6: enables, IKR PMID:34189422
- Nepl7: enables, IKR; IKR PMID:34189422
- Nepl8: enables, IKR PMID:34189422
- Nepl9: enables, IKR; IKR PMID:34189422
- Nlg2: enables, IKR
- Nrt: enables, IKR
- PAN2 (Poly(A)-binding protein-dependent poly(A) ribonuclease 2): enables, IKR
- Prosalpha1: enables, IKR
- Prosalpha1R: enables, ISS
- Prosalpha2 (Proteasome alpha2 subunit): enables, IKR
- Prosalpha3: enables, IKR
- Prosalpha3T: enables, ISS
- Prosalpha4: enables, IKR
- Prosalpha4T1: enables, ISS
- Prosalpha4T2 (Proteasome alpha4 subunit, Testis-specific 2): enables, ISS
- Prosalpha5: enables, IKR
- Prosalpha6 (Proteasome alpha6 subunit): enables, IKR
- Prosalpha6T (Proteasome alpha6 subunit, Testis-specific): enables, IKR
- Prosalpha7: enables, IKR
- Prosbeta3: enables, IKR; NAS PMID:28583440
- Prosbeta4: enables, IKR; NAS PMID:28583440
- Prosbeta4R1: enables, NAS PMID:28583440
- Prosbeta4R2: enables, NAS PMID:28583440
- Prosbeta6: enables, IKR; NAS PMID:28583440
- Prosbeta7: enables, NAS PMID:28583440
- Prp8: enables, ISS
- r: enables, IKR
- Rpn8: enables, IKR; ISS
- S-Lap2: enables, ISS PMID:21466698
- S-Lap3: enables, IKR PMID:21466698
- S-Lap4: enables, IKR PMID:21466698
- S-Lap5: enables, IKR PMID:21466698
- S-Lap7: enables, IKR PMID:21466698
- S-Lap8: enables, IKR; IKR PMID:21466698
- scaf: enables, IKR
- SPH93: enables, IKR
- sphe: enables, IKR
- sphinx1 (sphinx1): enables, IKR
- sphinx2: enables, IKR
- Swim
- Taf2: enables, IKR
- Tsf1 (Transferrin 1): enables, IKR
- Tsf2: enables, IKR
- Tsf3: enables, IKR
- UQCR-C2: enables, IKR
- Usp39: enables, IKR

Further genes annotated to more specific terms (270):
Acer, AdamTS-A, AdamTS-B, Afg3l2, alphaTry, Ance, Ance-3, ApepP, Atg4a, Atg4b, Bace, caly, cathD, CG10051, CG10062, CG10073, CG10081, CG10098, CG10104, CG10280, CG10588, CG10602, CG11034, CG11110, CG11626,
CG11865, CG11961, CG12374, CG13160, CG13318, CG13423, CG13630, CG14142, CG14820, CG1492, CG15253, CG15254, CG15255, CG17134, CG17283, CG17572, CG17633, CG17636, CG17684, CG18417, CG18420, CG18493, CG18585, CG2200, CG2493,
CG2915, CG30031, CG30043, CG30047, CG30049, CG3097, CG31019, CG3107, CG3108, CG31200, CG31266, CG31267, CG31326, CG31661, CG31821, CG31823, CG31926, CG31928, CG32110, CG32379, CG32454, CG32483, CG3251, CG33012, CG33108,
CG33128, CG33225, CG33460, CG3502, CG3505, CG3589, CG3734, CG3739, CG3744, CG4017, CG42335, CG42529, CG42750, CG4408, CG4467, CG44837, CG4572, CG46339, CG4678, CG4829, CG4968, CG5131, CG5188, CG5618, CG5715,
CG5849, CG5860, CG5863, CG6154, CG6337, CG6508, CG6696, CG6763, CG6974, CG7025, CG7332, CG7573, CG7631, CG7653, CG7791, CG7857, CG7860, CG8539, CG8560, CG8562, CG8563, CG8564, CG8728, CG9240, CG9416,
CG9581, CG9953, ClpP, CtsF, CtsK1, CtsK2, CtsL2, CtsL3, CtsL4, CYLD, Damm, Dcp-1, Decay, deltaTry, Den1, Dpp10, DppIII, Dredd, Drice, Dronc, Duba, DUBAI, ec, epsilonTry, etaTry,
faf, flz, frma, Fur1, Fur2, gammaTry, gd, Ggt-1, grass, Hayan, hh, hiro, Ide, iotaTry, JMJD7, Jon99Ci, Jon99Cii, Josd, kappaTry, Kul, kuz, l(3)72Dp, l(3)72Dr, Lon, Meltrin,
mh, Mmp1, Mmp2, MP1, ndl, Nep1, Nep2, Nep3, Nep4, Nep5, Nep6, Nep7, Nepl15, Nepl16, Nepl18, Nepl19, Nepl21, Nepl4, Nepl5, Nna1, not, Nrd1, ome, otu, Pgcl,
PGRP-SA, pira, Prosbeta1, Prosbeta2, Prosbeta2R1, Prosbeta2R2, Prosbeta5, Prosbeta5R1, Prosbeta5R2, Psa, Psn, puf, rho, rho-4, rho-6, rho-7, rngo, ru, S1P, S2P, scny, Semp1, Sems, sona, Sp7,
SPE, Spg7, Spp, SppL, Sras, Sse, stet, stl, Strica, svr, Swim, Tace, Tasp1, thetaTry, tld, tok, TppII, trbd, Uch, Uch-L5, Uch-L5R, Ufsp1, Ufsp2, Ulp1, und,
UQCR-C1, Usp1, Usp10, Usp12-46, Usp14, Usp15-31, Usp16-45, Usp2, Usp20-33, Usp30, Usp32, Usp47, Usp5, Usp7, Usp8, velo, Vtld, YME1L, Yod1, zetaTry

Identifier: GO:0008233
Synonyms: hydrolase, acting on peptide bonds; peptide hydrolase activity; protease activity
Parent terms: is a hydrolase activity; is a catalytic activity, acting on a protein
Child terms with annotated genes: endopeptidase activity (330); ATP-dependent peptidase activity (5); cysteine-type peptidase activity (75); serine-type peptidase activity (237); metallopeptidase activity (130); exopeptidase activity (91); omega peptidase activity (9); ubiquitin-like protein peptidase activity (53); aspartic-type peptidase activity (17); threonine-type peptidase activity (13)
